microRNA set: bronchus cartilage development (GO:0060532)
Species: Mus musculus
Database: miEAA, GO Annotations indirect mature

microRNAs (12):
- mmu-miR-343
- mmu-miR-712-5p
- mmu-miR-202-3p
- mmu-miR-3473c
- mmu-miR-145a-5p
- mmu-miR-1a-3p
- mmu-miR-150-5p
- mmu-miR-202-5p
- mmu-miR-133a-3p
- mmu-miR-124-3p
- mmu-miR-124-5p
- mmu-miR-125b-1-3p
